Organism: Sus scrofa
Source: Gene Ontology annotations
Aspect: molecular function
Evidence codes: IEA electronic annotation

Genes annotated directly (1):
- TDG (thymine DNA glycosylase): enables, IEA

GO term: G/U mismatch-specific uracil-DNA glycosylase activity
Hydrolyzes mismatched double-stranded DNA and polynucleotides, releasing free uracil and leaving an apyrimidinic (AP) site.
Identifier: GO:0043739
Synonyms: GU mismatch-specific uracil-DNA glycosylase activity; MUG
Parent terms: is a uracil DNA N-glycosylase activity; is a pyrimidine-specific mismatch base pair DNA N-glycosylase activity
